# maintenance of translational fidelity (GO:1990145)

Organism: Mus musculus
Source: miEAA, GO Annotations indirect mature

microRNAs (2):
mmu-miR-694, mmu-miR-881-3p
